TAK-285
Homo sapiens, Probes & Drugs

Targets (14):
- AURKB (aurora kinase B): cellular pActivity 5.77
- BMPR1B (bone morphogenetic protein receptor type 1B): biochemical pActivity 5.79
- CSK (C-terminal Src kinase): cellular pActivity 5.33
- EGFR (epidermal growth factor receptor): biochemical pActivity 7.64; cellular pActivity 6.74
- EPHB6 (EPH receptor B6): biochemical pActivity 5.73
- ERBB2 (erb-b2 receptor tyrosine kinase 2): cellular pActivity 7.64
- ERBB3 (erb-b2 receptor tyrosine kinase 3): cellular pActivity 7.64
- ERBB4 (erb-b2 receptor tyrosine kinase 4): cellular pActivity 7.64
- LCK (LCK proto-oncogene, Src family tyrosine kinase): cellular pActivity 5.62
- LYN (LYN proto-oncogene, Src family tyrosine kinase): cellular pActivity 5.28
- MAP2K1 (mitogen-activated protein kinase kinase 1): cellular pActivity 5.96
- MAP2K5 (mitogen-activated protein kinase kinase 5): cellular pActivity 5.24
- MET (MET proto-oncogene, receptor tyrosine kinase): cellular pActivity 5.38
- NLK (nemo like kinase): biochemical pActivity 6.09
